# positive regulation of T cell chemotaxis

Organism: Danio rerio
Source: Gene Ontology annotations
Aspect: biological process
Evidence codes: IBA biological aspect of ancestor

Any process that increases the rate, frequency or extent of T cell chemotaxis. T cell chemotaxis is the directed movement of a T cell in response to an external stimulus.

Genes annotated directly (1):
- stk39 (serine threonine kinase 39): involved in, IBA

Identifier: GO:0010820
Parent terms: is a regulation of T cell chemotaxis; is a positive regulation of lymphocyte chemotaxis; is a positive regulation of T cell migration
Regulates: positively regulates T cell chemotaxis
